ST13P5 (Homo sapiens): relations recorded in MSigDB transcription factor motif sets

ST13P5 has its expression controlled by GATA6; STAT5A.